Disease: Brown-Vialetto-Van Laere syndrome
Species: Caenorhabditis elegans
Database: Alliance of Genome Resources disease annotations
Description: A syndrome that is characterized by sensorineural hearing loss and a variety of cranial nerve palsies, usually involving the motor components of the seventh and ninth to twelfth cranial nerves.
Identifier: DOID:0050694
Synonyms: pontobulbar palsy and neurosensory deafness; pontobulbar palsy with deafness; progressive bulbar palsy with sensorineural deafness
Parent terms: is a sensorineural hearing loss; is a syndrome; is a progressive bulbar palsy
Child terms with annotated genes: Brown-Vialetto-Van Laere syndrome 1 (2); Brown-Vialetto-Van Laere syndrome 2 (2)
Evidence codes: IEA electronic annotation

Associated genes (2):
- rft-2 (Riboflavin transporter;Riboflavin transporter rft-2): implicated via orthology, IEA based on Rift (Dme)
- rft-1 (Riboflavin transporter rft-1): implicated via orthology, IEA based on Rift (Dme)
